Disease: idiopathic generalized epilepsy 20
Species: Rattus norvegicus
Database: Alliance of Genome Resources disease annotations
Description: A generalized epilepsy characterized by partial epilepsy, with onset usually early in the first decade of life, that evolves to include complex partial seizures and secondary generalized tonic-clonic seizures associated with focal, and sometimes diffuse, EEG abnormalities that has material basis in compound heterozygous mutation in the ZFHX3 gene on chromosome 16q22.
Identifier: DOID:0070783
Synonyms: EIG20
Parent terms: is a autosomal recessive disease; is a Idiopathic Generalized Epilepsy
Evidence codes: IEA electronic annotation

Associated genes (1):
- Zfhx3 (zinc finger homeobox 3): implicated via orthology, IEA based on ZFHX3 (Hsa)
